# Pleurisy

Organism: Homo sapiens
Source: Enrichr library DisGeNET
Set type: genes associated with a disease
Resource: https://www.disgenet.org

Genes (20):
TP53, IL10, SSB, HLA-DRB1, MIR210, TNF, IL2, MEFV, IL1B, TNFRSF1A, PLA2G2A, IL6, HMOX1, ESAT, IFNG, RBM45, CCR4, PLA2G10, ICAM1, SELP
